Relations of Homo sapiens CT45A1 in curated interaction databases, through Pathway Commons

CT45A1 interacts with BCL2A1 (IntAct/BioGRID) [PMID 32296183]; C1orf35 (IntAct/BioGRID) [PMID 32296183]; CDC37 (IntAct/BioGRID) [PMID 32296183]; CKS1B (IntAct/BioGRID) [PMID 32296183]; COPS7A (BioGRID) [PMID 26496610]; CSNK2A1 (IntAct/BioGRID) [PMID 32296183, 36736316]; CSNK2A2 (BioGRID) [PMID 36736316]; CSNK2A3 (BioGRID) [PMID 36736316]; CT45A10 (IntAct/BioGRID) [PMID 32296183]; CT45A5 (BioGRID) [PMID 32296183]; DDA1 (BioGRID) [PMID 37689310]; FAM133A (IntAct/BioGRID) [PMID 32296183]; FGF12 (IntAct/BioGRID) [PMID 32296183]; GAS8 (IntAct/BioGRID) [PMID 32296183]; MAB21L3 (IntAct/BioGRID) [PMID 32296183]; MMGT1 (BioGRID) [PMID 26496610]; NKAPD1 (IntAct/BioGRID) [PMID 32296183]; NTAQ1 (IntAct/BioGRID) [PMID 32296183]; PPP4R2 (BioGRID) [PMID 26496610]; PRPF40A (IntAct/BioGRID) [PMID 32296183]; RNF151 (IntAct/BioGRID) [PMID 32296183]; RPL22 (IntAct/BioGRID) [PMID 32296183]; SDCBP (IntAct/BioGRID) [PMID 32296183]; SDCBP2 (IntAct/BioGRID) [PMID 32296183]; SREK1IP1 (IntAct/BioGRID) [PMID 32296183].